VTA1 (Homo sapiens): relations recorded in MSigDB transcription factor motif sets

VTA1 has its expression controlled by AR; ELK1; ESRRA; HNF4A; LEF1; NR2F2; PITX2; SP1.